microRNA set: GO0001921 positive regulation of receptor recycling
Species: Homo sapiens
Database: miEAA, miRWalk GO mature

microRNAs (26):
- hsa-miR-766-3p
- hsa-miR-26b-5p
- hsa-miR-16-5p
- hsa-miR-877-3p
- hsa-miR-153-3p
- hsa-miR-484
- hsa-miR-193b-3p
- hsa-miR-296-5p
- hsa-miR-335-5p
- hsa-miR-30a-5p
- hsa-miR-19b-3p
- hsa-miR-615-3p
- hsa-miR-100-5p
- hsa-miR-93-3p
- hsa-miR-192-5p
- hsa-miR-7-5p
- hsa-let-7b-5p
- hsa-miR-155-5p
- hsa-miR-98-5p
- hsa-miR-18a-5p
- hsa-miR-186-5p
- hsa-miR-183-5p
- hsa-miR-562
- hsa-miR-124-3p
- hsa-miR-103a-3p
- hsa-miR-215-5p
